Organism: Rattus norvegicus
Source: Gene Ontology annotations
Aspect: biological process
Evidence codes: ISO sequence orthology

Genes annotated directly: acts upstream of or within, ISO (4):
Shh Nodal Smad4 Gdf3

Further genes annotated to more specific terms (3):
Ntf4 Pax6 Ssbp3

GO term: formation of anatomical boundary
The process in which the limits of an anatomical structure are generated. An anatomical structure is any biological entity that occupies space and is distinguished from its surroundings. Anatomical structures can be macroscopic such as a carpel, or microscopic such as an acrosome.
Identifier: GO:0048859
Parent terms: is a anatomical structure formation involved in morphogenesis
Child terms with annotated genes: formation of animal organ boundary (1); midbrain-hindbrain boundary initiation (1); forebrain-midbrain boundary formation (1); zona limitans intrathalamica formation (1)
